coated vesicle (GO:0030135)
Caenorhabditis elegans, WormEnrichr library GO Cellular Component GeneRIF Predicted zscore

Set type: genes predicted for the term from their co-expression with genes already linked to it

Genes (200):
skn-1, tsg-101, C01F1.6, Y39A1A.22, fdgt-1, wip-1, Y17G7B.21, cct-7, gtbp-1, dhhc-8, gly-7, maph-1.1, slmp-1, pph-5, itsn-1, prel-3, unc-34, rpl-4, gfat-1, ego-2, Y71F9AL.9, dlst-1, Y41D4B.4, azin-1, rpl-8,
F22G12.4, dhhc-7, Y51F10.3, aakg-1, scrm-1, nprt-1, pipp-4P, sec-24.1, srpa-72, rfgp-2, R148.3, Y41D4A.4, vgln-1, mtm-10, ret-1, tin-9.2, ZK121.2, W08F4.3, larp-1, fzr-1, toe-4, ubxn-3, imph-1, K05C4.2, vbh-1,
tsct-2, rps-5, crh-2, chc-1, B0353.1, rpl-18, tsn-1, tax-6, pitr-1, pad-1, tpi-1, men-1, Y54E2A.4, M01B12.4, ccct-1, gldi-2, unc-11, Y47D9A.1, pigl-1, copb-1, laf-1, arx-1, npp-25, copd-1, cct-8,
adm-2, bris-1, acly-1, vps-50, pis-1, copb-2, npp-9, unc-116, nhl-2, clp-7, Y53F4B.18, sqd-1, ima-3, ubc-15, eat-17, gdh-1, acs-13, Y54G2A.26, mbl-1, B0198.3, serp-1.1, Y41E3.7, sec-16A.1, ptpn-22, tbc-17,
acl-8, rbc-2, lst-4, rpl-13, copg-1, cdap-2, rde-12, pdhb-1, egl-4, mars-1, gpb-1, plx-1, K11D2.4, mdh-1, uba-5, nkb-1, rab-11.1, ogdh-1, lec-1, unc-53, snx-3, W09D10.4, inpp-4B, Y71G12B.13, tub-2,
tars-1, Y55B1AR.2, sel-11, egl-10, efr-3, dkf-2, cul-3, copa-1, hda-4, rml-1, dbn-1, cyld-1, ntl-3, rfip-2, atx-2, daf-5, pqn-20, dlat-1, pifk-1A, cct-2, atp-1, T23B5.3, B0546.3, Y75B8A.13, nep-2,
atln-1, cnt-1, ilcr-2, max-2, zfh-2, rack-1, pod-1, rimb-1, cct-6, rpn-1, arp-1, wars-1, rle-1, dpf-5, par-1, sec-61.A, akap-1, lip-1, hsp-1, gsy-1, elo-3, hsp-6, Y50D7A.8, bath-40, rpl-9,
zfp-1, Y42H9AR.1, rabx-5, hxk-2, rab-1, rps-4, fkb-6, unc-60, dyn-1, pgm-2, inf-1, eat-6, dnbp-1, zyg-8, smap-1, F56A8.3, T10C6.6, W05B5.1, mca-3, pygl-1, lin-41, R31.2, epg-3, hip-1, T04A8.7
